TNF-alpha signaling pathway
Homo sapiens, Enrichr library BioPlanet 2019

Set type: genes taking part in a curated pathway
Resource: https://tripod.nih.gov/bioplanet/

Genes (101):
- MAP4K5 (mitogen-activated protein kinase kinase kinase kinase 5)
- GLUL (glutamate-ammonia ligase)
- CASP9 (caspase 9)
- RAC1 (Rac family small GTPase 1)
- MAP3K3 (mitogen-activated protein kinase kinase kinase 3)
- CASP8 (caspase 8)
- MAP3K5 (mitogen-activated protein kinase kinase kinase 5)
- BIRC3 (baculoviral IAP repeat containing 3)
- BIRC2 (baculoviral IAP repeat containing 2)
- CYBA (cytochrome b-245 alpha chain)
- JUN (Jun proto-oncogene, AP-1 transcription factor subunit)
- CUL1 (cullin 1)
- SMPD2 (sphingomyelin phosphodiesterase 2)
- MAPK8 (mitogen-activated protein kinase 8)
- TAB3 (TGF-beta activated kinase 1 (MAP3K7) binding protein 3)
- REL (REL proto-oncogene, NF-kB subunit)
- NFKBIB (NFKB inhibitor beta)
- RFK (riboflavin kinase)
- CYLD (CYLD lysine 63 deubiquitinase)
- RELA (RELA proto-oncogene, NF-kB subunit)
- CDC37 (cell division cycle 37, HSP90 cochaperone)
- NOX1 (NADPH oxidase 1)
- MAPK9 (mitogen-activated protein kinase 9)
- KSR2 (kinase suppressor of ras 2)
- PSMD2 (proteasome 26S subunit ubiquitin receptor, non-ATPase 2)
- NFKBIE (NFKB inhibitor epsilon)
- CASP7 (caspase 7)
- TRAP1 (TNF receptor associated protein 1)
- SOS1 (SOS Ras/Rac guanine nucleotide exchange factor 1)
- MAPK1 (mitogen-activated protein kinase 1)
- MAP3K14 (mitogen-activated protein kinase kinase kinase 14)
- MAP3K8 (mitogen-activated protein kinase kinase kinase 8)
- CHUK (component of inhibitor of nuclear factor kappa B kinase complex)
- GRB2 (growth factor receptor bound protein 2)
- MAP2K4 (mitogen-activated protein kinase kinase 4)
- RFFL (ring finger and FYVE like domain containing E3 ubiquitin protein ligase)
- CREBBP (CREB binding lysine acetyltransferase)
- PRKCI (protein kinase C iota)
- PLK1 (polo like kinase 1)
- BTRC (beta-transducin repeat containing E3 ubiquitin protein ligase)
- TNIK (TRAF2 and NCK interacting kinase)
- BAD (BCL2 associated agonist of cell death)
- PPP2CA (protein phosphatase 2 catalytic subunit alpha)
- KSR1 (kinase suppressor of ras 1)
- CAV1 (caveolin 1)
- SQSTM1 (sequestosome 1)
- NSMAF (neutral sphingomyelinase activation associated factor)
- TRAF1 (TNF receptor associated factor 1)
- BAX (BCL2 associated X, apoptosis regulator)
- TXN (thioredoxin)
- IKBKG (inhibitor of nuclear factor kappa B kinase regulatory subunit gamma)
- FADD (Fas associated via death domain)
- NFKBIA (NFKB inhibitor alpha)
- FBXW11 (F-box and WD repeat domain containing 11)
- AKT1 (AKT serine/threonine kinase 1)
- TANK (TRAF family member associated NFKB activator)
- MAPK3 (mitogen-activated protein kinase 3)
- SMPD1 (sphingomyelin phosphodiesterase 1)
- TBK1 (TANK binding kinase 1)
- IKBKB (inhibitor of nuclear factor kappa B kinase subunit beta)
- TNFRSF1B (TNF receptor superfamily member 1B)
- BCL2L1 (BCL2 like 1)
- BID (BH3 interacting domain death agonist)
- NRK (Nik related kinase)
- MAP3K7 (mitogen-activated protein kinase kinase kinase 7)
- CFLAR (CASP8 and FADD like apoptosis regulator)
- IL6 (interleukin 6)
- TRAF2 (TNF receptor associated factor 2)
- RACK1 (receptor for activated C kinase 1)
- RAF1 (Raf-1 proto-oncogene, serine/threonine kinase)
- MAP2K7 (mitogen-activated protein kinase kinase 7)
- RIPK3 (receptor interacting serine/threonine kinase 3)
- PTPRCAP (protein tyrosine phosphatase receptor type C associated protein)
- ADAM17 (ADAM metallopeptidase domain 17)
- TNFRSF1A (TNF receptor superfamily member 1A)
- MAP2K6 (mitogen-activated protein kinase kinase 6)
- MADD (MAP kinase activating death domain)
- TAB1 (TGF-beta activated kinase 1 (MAP3K7) binding protein 1)
- HSP90AA1 (heat shock protein 90 alpha family class A member 1)
- CASP3 (caspase 3)
- MAP4K2 (mitogen-activated protein kinase kinase kinase kinase 2)
- TNF (tumor necrosis factor)
- TRADD (TNFRSF1A associated via death domain)
- TAB2 (TGF-beta activated kinase 1 (MAP3K7) binding protein 2)
- MAP2K3 (mitogen-activated protein kinase kinase 3)
- STAT1 (signal transducer and activator of transcription 1)
- MAP4K4 (mitogen-activated protein kinase kinase kinase kinase 4)
- PRKCZ (protein kinase C zeta)
- NFKB1 (nuclear factor kappa B subunit 1)
- TNFAIP3 (TNF alpha induced protein 3)
- RIPK1 (receptor interacting serine/threonine kinase 1)
- CSNK2A1 (casein kinase 2 alpha 1)
- MAP4K3 (mitogen-activated protein kinase kinase kinase kinase 3)
- BAG4 (BAG cochaperone 4)
- DIABLO (diablo IAP-binding mitochondrial protein)
- NFKB2 (nuclear factor kappa B subunit 2)
- APAF1 (apoptotic peptidase activating factor 1)
- SKP1 (S-phase kinase associated protein 1)
- OTUD7B (OTU deubiquitinase 7B)
- PYGL (glycogen phosphorylase L)
- MAP3K1 (mitogen-activated protein kinase kinase kinase 1)
